Gene list: bone remodeling
Species: Homo sapiens
Database: Harmonizome dataset Biocarta Pathways
Description: The continuous turnover of bone matrix and mineral that involves first, an increase in resorption (osteoclastic activity) and later, reactive bone formation (osteoblastic activity). The process of bone remodeling takes place in the adult skeleton at discrete foci. The process ensures the mechanical integrity of the skeleton throughout life and plays an important role in calcium homeostasis. An imbalance in the regulation of bone resorption and bone formation results in many of the metabolic bone diseases, such as osteoporosis. (Gene Ontology, GO_0046849)
Link: http://cgap.nci.nih.gov/Pathways/BioCarta/h_ranklPathway
Set type: pathway
Association: protein-pathway associations from curated pathways
Measurement: association by literature curation

Genes (16):
- CHUK (component of inhibitor of nuclear factor kappa B kinase complex)
- FOS (Fos proto-oncogene, AP-1 transcription factor subunit)
- FOSL1 (FOS like 1, AP-1 transcription factor subunit)
- FOSL2 (FOS like 2, AP-1 transcription factor subunit)
- IFNAR1 (interferon alpha and beta receptor subunit 1)
- IFNAR2 (interferon alpha and beta receptor subunit 2)
- IFNB1 (interferon beta 1)
- IKBKB (inhibitor of nuclear factor kappa B kinase subunit beta)
- IKBKG (inhibitor of nuclear factor kappa B kinase regulatory subunit gamma)
- IRF9 (interferon regulatory factor 9)
- MAPK8 (mitogen-activated protein kinase 8)
- NFKBIA (NFKB inhibitor alpha)
- RELA (RELA proto-oncogene, NF-kB subunit)
- TNFRSF11A (TNF receptor superfamily member 11a)
- TNFSF11 (TNF superfamily member 11)
- TRAF6 (TNF receptor associated factor 6)
